Gene set: mmu-miR-1942
Species: Mus musculus
Database: Enrichr library miRTarBase 2017
Set type: experimentally supported targets of a microRNA
Resource: http://mirtarbase.mbc.nctu.edu.tw/

Genes (12):
- Il17ra (interleukin 17 receptor A)
- Fbxo21 (F-box protein 21)
- Pcyt1b (phosphate cytidylyltransferase 1, choline, beta isoform)
- Ccdc116 (coiled-coil domain containing 116)
- Alkbh1 (alkB homolog 1, histone H2A dioxygenase)
- Nhlh2 (nescient helix loop helix 2)
- Kcnj16 (potassium inwardly-rectifying channel, subfamily J, member 16)
- Slc8a1 (solute carrier family 8 (sodium/calcium exchanger), member 1)
- Dip2b (disco interacting protein 2 homolog B)
- Dusp2 (dual specificity phosphatase 2)
- Arl6ip6 (ADP-ribosylation factor-like 6 interacting protein 6)
- Rapgef3 (Rap guanine nucleotide exchange factor (GEF) 3)
